Organism: Rattus norvegicus
Source: miRDB v6.0
Method: targets predicted by MirTarget, scored from 50 to 100; a score above 80 is most likely real

Predicted targets, score 80 to 90 (81):
- Abcb11 (ATP binding cassette subfamily B member 11)
- Acads (acyl-CoA dehydrogenase short chain)
- Ajuba (ajuba LIM protein)
- Alg6 (ALG6, alpha-1,3-glucosyltransferase)
- Asic1 (acid sensing ion channel subunit 1)
- Bap1 (BRCA1 associated deubiquitinase 1)
- Blzf1 (basic leucine zipper nuclear factor 1)
- C5h1orf210 (similar to human chromosome 1 open reading frame 210)
- Cacna1b (calcium voltage-gated channel subunit alpha1 B)
- Ccdc77 (coiled-coil domain containing 77)
- Cdc42bpg (CDC42 binding protein kinase gamma)
- Chtf8 (chromosome transmission fidelity factor 8)
- Clec4a1 (C-type lectin domain family 4, member A1)
- Cln6 (CLN6, transmembrane ER protein)
- Cntd1 (cyclin N-terminal domain containing 1)
- Crem (cAMP responsive element modulator)
- Dram2 (DNA damage regulated autophagy modulator 2)
- Dvl1 (dishevelled segment polarity protein 1)
- Dynlt3 (dynein light chain Tctex-type 3)
- Eif1ad (eukaryotic translation initiation factor 1A domain containing)
- Esrrg (estrogen-related receptor gamma)
- Faap20 (FA core complex associated protein 20)
- Flvcr2 (FLVCR choline and putative heme transporter 2)
- Galnt14 (polypeptide N-acetylgalactosaminyltransferase 14)
- Galnt5 (polypeptide N-acetylgalactosaminyltransferase 5)
- Gga2 (golgi associated, gamma adaptin ear containing, ARF binding protein 2)
- Gjb4 (gap junction protein, beta 4)
- Glb1l2 (galactosidase, beta 1-like 2)
- Grb10 (growth factor receptor bound protein 10)
- Gtpbp2 (GTP binding protein 2)
- Hapln1 (hyaluronan and proteoglycan link protein 1)
- Ier2 (immediate early response 2)
- Il16 (interleukin 16)
- Itga7 (integrin subunit alpha 7)
- Kcnk10 (potassium two pore domain channel subfamily K member 10)
- Kiaa0319l (KIAA0319 like)
- M6pr (mannose-6-phosphate receptor, cation dependent)
- Map3k11 (mitogen-activated protein kinase kinase kinase 11)
- Memo1 (mediator of cell motility 1)
- Mknk2 (MAPK interacting serine/threonine kinase 2)
- Mtf1 (metal-regulatory transcription factor 1)
- Neu1 (neuraminidase 1)
- Nhsl3 (NHS like 3)
- Nrm (nurim)
- Olfml2a (olfactomedin-like 2A)
- Opalin (oligodendrocytic myelin paranodal and inner loop protein)
- P2rx4 (purinergic receptor P2X 4)
- Phf20 (PHD finger protein 20)
- Ppme1 (protein phosphatase methylesterase 1)
- Ptpn1 (protein tyrosine phosphatase, non-receptor type 1)
- Rabl6 (RAB, member RAS oncogene family-like 6)
- Retreg2 (reticulophagy regulator family member 2)
- Rfxank (regulatory factor X-associated ankyrin-containing protein)
- Rhoq (ras homolog family member Q)
- Sbno1 (strawberry notch homolog 1)
- Scube1 (signal peptide, CUB domain and EGF like domain containing 1)
- Sema4b (semaphorin 4B)
- Sema4c (semaphorin 4C)
- Slc1a5 (solute carrier family 1 member 5)
- Slc6a17 (solute carrier family 6 member 17)
- Slitrk6 (SLIT and NTRK-like family, member 6)
- Smurf1 (SMAD specific E3 ubiquitin protein ligase 1)
- Speg (striated muscle enriched protein kinase)
- St6galnac6 (ST6 N-acetylgalactosaminide alpha-2,6-sialyltransferase 6)
- Stat3 (signal transducer and activator of transcription 3)
- Suv39h1 (SUV39H1 histone lysine methyltransferase)
- Syk (spleen associated tyrosine kinase)
- Syvn1 (synoviolin 1)
- Them6 (thioesterase superfamily member 6)
- Tle3 (TLE family member 3, transcriptional corepressor)
- Tmem120b (transmembrane protein 120B)
- Tmem135 (transmembrane protein 135)
- Tmem168 (transmembrane protein 168)
- Tmem25 (transmembrane protein 25)
- Tmprss13 (transmembrane serine protease 13)
- Tor2a (torsin family 2, member A)
- Vps37b (VPS37B subunit of ESCRT-I)
- Vtcn1 (V-set domain containing T cell activation inhibitor 1)
- Zfp281 (zinc finger protein 281)
- Zfp691 (zinc finger protein 691)
- Zfyve1 (zinc finger FYVE-type containing 1)

Predicted targets, score 90 to 100 (58):
Abhd6, Acer2, Arid3b, Bak1, Bmf, Casp2, Ccnj, Chp2, Cyp24a1, Dram1, Dus1l, Enpep, Esrra, Fut1, G4, Grsf1, Irf4, Kcns3, Lactb, Lin28a, Mapk13, Mapre2, Mip, Ncan, Necab3,
Nkapd1, Npl, Nup210, Osbpl9, Pafah1b1, Pcgf6, Pctp, Pi4k2b, Plb1, Ppp4r3a, Prdm1, Rap1a, Rbm20, Sack1h, Sec14l2, Sel1l, Sema4d, Sertad3, Slc25a35, Slc35a4, Slc67a2, Sstr3, Stard13, Tafazzin, Tgoln2,
Tnfsf4, Triap1, Tspan12, Ubr7, Vps4b, Wars1, Zfp518a, Zfp523

Transcript models since retired from RefSeq, score 80 or more (1):
NM_001013034

microRNA: rno-miR-125b-5p
